PRELID2
Homo sapiens, miEAA, NPInter mature

microRNAs (27):
hsa-miR-135a-5p, hsa-miR-135b-3p, hsa-miR-1911-3p, hsa-miR-2115-3p, hsa-miR-33a-3p, hsa-miR-34a-3p, hsa-miR-34b-3p, hsa-miR-34c-3p, hsa-miR-378a-3p, hsa-miR-378b, hsa-miR-378c, hsa-miR-422a, hsa-miR-4254, hsa-miR-4302, hsa-miR-4307, hsa-miR-449a, hsa-miR-449b-3p, hsa-miR-449c-3p, hsa-miR-450b-3p, hsa-miR-518a-3p, hsa-miR-527, hsa-miR-548k, hsa-miR-548n, hsa-miR-582-3p, hsa-miR-600,
hsa-miR-624-3p, hsa-miR-648
